Organism: Homo sapiens
Source: miEAA, KEGG mature (part 2 of 2)

microRNAs, continued:
hsa-miR-4720-3p, hsa-miR-4720-5p, hsa-miR-4721, hsa-miR-4722-3p, hsa-miR-4722-5p, hsa-miR-4723-3p, hsa-miR-4723-5p, hsa-miR-4724-5p, hsa-miR-4725-3p, hsa-miR-4726-3p, hsa-miR-4726-5p, hsa-miR-4728-5p, hsa-miR-4729, hsa-miR-4731-5p, hsa-miR-4732-3p, hsa-miR-4732-5p, hsa-miR-4735-3p, hsa-miR-4735-5p, hsa-miR-4736, hsa-miR-4738-3p, hsa-miR-4738-5p, hsa-miR-4739, hsa-miR-4740-3p, hsa-miR-4741, hsa-miR-4742-5p,
hsa-miR-4743-3p, hsa-miR-4744, hsa-miR-4746-3p, hsa-miR-4747-5p, hsa-miR-4748, hsa-miR-4749-3p, hsa-miR-4749-5p, hsa-miR-4750-3p, hsa-miR-4753-3p, hsa-miR-4753-5p, hsa-miR-4755-3p, hsa-miR-4755-5p, hsa-miR-4756-3p, hsa-miR-4756-5p, hsa-miR-4758-3p, hsa-miR-4759, hsa-miR-4760-3p, hsa-miR-4760-5p, hsa-miR-4761-3p, hsa-miR-4761-5p, hsa-miR-4762-3p, hsa-miR-4762-5p, hsa-miR-4763-3p, hsa-miR-4764-3p, hsa-miR-4764-5p,
hsa-miR-4765, hsa-miR-4768-3p, hsa-miR-4768-5p, hsa-miR-4769-5p, hsa-miR-4770, hsa-miR-4772-5p, hsa-miR-4773, hsa-miR-4774-3p, hsa-miR-4775, hsa-miR-4776-3p, hsa-miR-4776-5p, hsa-miR-4778-3p, hsa-miR-4778-5p, hsa-miR-4779, hsa-miR-4780, hsa-miR-4781-3p, hsa-miR-4782-5p, hsa-miR-4784, hsa-miR-4786-5p, hsa-miR-4789-3p, hsa-miR-4789-5p, hsa-miR-4790-5p, hsa-miR-4791, hsa-miR-4793-3p, hsa-miR-4793-5p,
hsa-miR-4795-3p, hsa-miR-4795-5p, hsa-miR-4796-3p, hsa-miR-4797-5p, hsa-miR-4798-3p, hsa-miR-4799-3p, hsa-miR-4799-5p, hsa-miR-4803, hsa-miR-4804-3p, hsa-miR-483-3p, hsa-miR-483-5p, hsa-miR-484, hsa-miR-485-3p, hsa-miR-485-5p, hsa-miR-486-3p, hsa-miR-486-5p, hsa-miR-487a-3p, hsa-miR-487a-5p, hsa-miR-487b-3p, hsa-miR-487b-5p, hsa-miR-488-3p, hsa-miR-490-3p, hsa-miR-490-5p, hsa-miR-491-3p, hsa-miR-491-5p,
hsa-miR-492, hsa-miR-493-3p, hsa-miR-493-5p, hsa-miR-494-3p, hsa-miR-495-3p, hsa-miR-497-5p, hsa-miR-498-5p, hsa-miR-4999-5p, hsa-miR-499a-3p, hsa-miR-499a-5p, hsa-miR-499b-3p, hsa-miR-5000-3p, hsa-miR-5000-5p, hsa-miR-5001-3p, hsa-miR-5001-5p, hsa-miR-5002-3p, hsa-miR-5003-5p, hsa-miR-5004-3p, hsa-miR-5004-5p, hsa-miR-5006-3p, hsa-miR-5008-5p, hsa-miR-5009-3p, hsa-miR-500a-5p, hsa-miR-500b-3p, hsa-miR-500b-5p,
hsa-miR-501-3p, hsa-miR-501-5p, hsa-miR-5010-3p, hsa-miR-5010-5p, hsa-miR-5011-5p, hsa-miR-502-3p, hsa-miR-503-5p, hsa-miR-504-3p, hsa-miR-504-5p, hsa-miR-5047, hsa-miR-505-3p, hsa-miR-505-5p, hsa-miR-506-3p, hsa-miR-506-5p, hsa-miR-508-5p, hsa-miR-5087, hsa-miR-5088-3p, hsa-miR-5088-5p, hsa-miR-5089-3p, hsa-miR-5089-5p, hsa-miR-509-3-5p, hsa-miR-509-5p, hsa-miR-5091, hsa-miR-5093, hsa-miR-5094,
hsa-miR-510-3p, hsa-miR-511-3p, hsa-miR-512-3p, hsa-miR-512-5p, hsa-miR-513a-3p, hsa-miR-513a-5p, hsa-miR-513b-3p, hsa-miR-513c-3p, hsa-miR-515-3p, hsa-miR-515-5p, hsa-miR-516a-3p, hsa-miR-516b-5p, hsa-miR-5186, hsa-miR-5187-3p, hsa-miR-5189-3p, hsa-miR-5189-5p, hsa-miR-518a-5p, hsa-miR-518b, hsa-miR-518c-5p, hsa-miR-518f-3p, hsa-miR-5190, hsa-miR-5191, hsa-miR-5193, hsa-miR-5194, hsa-miR-5195-3p,
hsa-miR-5195-5p, hsa-miR-5196-3p, hsa-miR-5196-5p, hsa-miR-5197-3p, hsa-miR-5197-5p, hsa-miR-519a-3p, hsa-miR-519b-3p, hsa-miR-519c-3p, hsa-miR-519d-3p, hsa-miR-519d-5p, hsa-miR-519e-3p, hsa-miR-520a-3p, hsa-miR-520b-3p, hsa-miR-520c-3p, hsa-miR-520d-3p, hsa-miR-520d-5p, hsa-miR-520e-3p, hsa-miR-520f-3p, hsa-miR-520f-5p, hsa-miR-520g-3p, hsa-miR-520h, hsa-miR-522-3p, hsa-miR-524-5p, hsa-miR-526b-3p, hsa-miR-526b-5p,
hsa-miR-527, hsa-miR-532-3p, hsa-miR-539-3p, hsa-miR-539-5p, hsa-miR-541-3p, hsa-miR-541-5p, hsa-miR-542-3p, hsa-miR-542-5p, hsa-miR-544b, hsa-miR-545-3p, hsa-miR-545-5p, hsa-miR-548a-5p, hsa-miR-548aa, hsa-miR-548ab, hsa-miR-548ac, hsa-miR-548ad-5p, hsa-miR-548ae-3p, hsa-miR-548ae-5p, hsa-miR-548ag, hsa-miR-548ah-3p, hsa-miR-548ah-5p, hsa-miR-548ai, hsa-miR-548aj-3p, hsa-miR-548aj-5p, hsa-miR-548ak,
hsa-miR-548am-3p, hsa-miR-548am-5p, hsa-miR-548an, hsa-miR-548ap-3p, hsa-miR-548ap-5p, hsa-miR-548aq-3p, hsa-miR-548aq-5p, hsa-miR-548ar-5p, hsa-miR-548as-3p, hsa-miR-548as-5p, hsa-miR-548au-3p, hsa-miR-548au-5p, hsa-miR-548av-3p, hsa-miR-548av-5p, hsa-miR-548aw, hsa-miR-548ay-5p, hsa-miR-548az-5p, hsa-miR-548b-3p, hsa-miR-548b-5p, hsa-miR-548ba, hsa-miR-548bb-3p, hsa-miR-548bb-5p, hsa-miR-548c-3p, hsa-miR-548c-5p, hsa-miR-548d-3p,
hsa-miR-548d-5p, hsa-miR-548e-3p, hsa-miR-548e-5p, hsa-miR-548f-5p, hsa-miR-548g-3p, hsa-miR-548g-5p, hsa-miR-548h-3p, hsa-miR-548h-5p, hsa-miR-548i, hsa-miR-548j-3p, hsa-miR-548j-5p, hsa-miR-548k, hsa-miR-548l, hsa-miR-548m, hsa-miR-548n, hsa-miR-548o-5p, hsa-miR-548t-3p, hsa-miR-548t-5p, hsa-miR-548u, hsa-miR-548v, hsa-miR-548w, hsa-miR-548x-3p, hsa-miR-548x-5p, hsa-miR-548y, hsa-miR-548z,
hsa-miR-550a-3-5p, hsa-miR-550a-3p, hsa-miR-550a-5p, hsa-miR-550b-2-5p, hsa-miR-550b-3p, hsa-miR-551b-5p, hsa-miR-556-3p, hsa-miR-556-5p, hsa-miR-5571-5p, hsa-miR-5572, hsa-miR-5579-3p, hsa-miR-558, hsa-miR-5580-3p, hsa-miR-5581-3p, hsa-miR-5581-5p, hsa-miR-5582-3p, hsa-miR-5582-5p, hsa-miR-5583-3p, hsa-miR-5583-5p, hsa-miR-5584-5p, hsa-miR-5585-3p, hsa-miR-5586-3p, hsa-miR-5587-5p, hsa-miR-5588-3p, hsa-miR-5588-5p,
hsa-miR-5589-3p, hsa-miR-5589-5p, hsa-miR-559, hsa-miR-5590-3p, hsa-miR-5590-5p, hsa-miR-5591-3p, hsa-miR-5591-5p, hsa-miR-561-3p, hsa-miR-561-5p, hsa-miR-563, hsa-miR-567, hsa-miR-5681a, hsa-miR-5682, hsa-miR-5683, hsa-miR-5684, hsa-miR-5685, hsa-miR-5688, hsa-miR-5691, hsa-miR-5692a, hsa-miR-5692b, hsa-miR-5692c, hsa-miR-5693, hsa-miR-5694, hsa-miR-5696, hsa-miR-5697,
hsa-miR-5698, hsa-miR-5699-5p, hsa-miR-570-3p, hsa-miR-570-5p, hsa-miR-5700, hsa-miR-5701, hsa-miR-5703, hsa-miR-5706, hsa-miR-571, hsa-miR-572, hsa-miR-573, hsa-miR-5739, hsa-miR-574-3p, hsa-miR-574-5p, hsa-miR-576-3p, hsa-miR-576-5p, hsa-miR-577, hsa-miR-578, hsa-miR-5787, hsa-miR-579-3p, hsa-miR-580-3p, hsa-miR-581, hsa-miR-582-3p, hsa-miR-582-5p, hsa-miR-583,
hsa-miR-584-5p, hsa-miR-585-3p, hsa-miR-589-3p, hsa-miR-590-3p, hsa-miR-590-5p, hsa-miR-591, hsa-miR-592, hsa-miR-593-3p, hsa-miR-593-5p, hsa-miR-595, hsa-miR-597-3p, hsa-miR-597-5p, hsa-miR-600, hsa-miR-603, hsa-miR-605-3p, hsa-miR-605-5p, hsa-miR-6069, hsa-miR-607, hsa-miR-6073, hsa-miR-6074, hsa-miR-6077, hsa-miR-608, hsa-miR-6081, hsa-miR-6083, hsa-miR-6085,
hsa-miR-6086, hsa-miR-6088, hsa-miR-6089, hsa-miR-6090, hsa-miR-612, hsa-miR-6124, hsa-miR-6126, hsa-miR-6127, hsa-miR-6128, hsa-miR-6129, hsa-miR-613, hsa-miR-6130, hsa-miR-6131, hsa-miR-6132, hsa-miR-6133, hsa-miR-6134, hsa-miR-615-3p, hsa-miR-615-5p, hsa-miR-616-3p, hsa-miR-616-5p, hsa-miR-617, hsa-miR-618, hsa-miR-619-3p, hsa-miR-619-5p, hsa-miR-621,
hsa-miR-622, hsa-miR-623, hsa-miR-624-3p, hsa-miR-624-5p, hsa-miR-625-5p, hsa-miR-627-3p, hsa-miR-629-3p, hsa-miR-634, hsa-miR-636, hsa-miR-637, hsa-miR-638, hsa-miR-639, hsa-miR-640, hsa-miR-641, hsa-miR-642a-3p, hsa-miR-642a-5p, hsa-miR-642b-3p, hsa-miR-642b-5p, hsa-miR-644a, hsa-miR-645, hsa-miR-646, hsa-miR-6499-3p, hsa-miR-650, hsa-miR-6500-3p, hsa-miR-6500-5p,
hsa-miR-6501-3p, hsa-miR-6501-5p, hsa-miR-6502-3p, hsa-miR-6503-5p, hsa-miR-6504-3p, hsa-miR-6505-3p, hsa-miR-6506-5p, hsa-miR-6507-3p, hsa-miR-6507-5p, hsa-miR-6508-3p, hsa-miR-651-3p, hsa-miR-651-5p, hsa-miR-6511a-3p, hsa-miR-6511a-5p, hsa-miR-6511b-3p, hsa-miR-6511b-5p, hsa-miR-6512-3p, hsa-miR-6513-3p, hsa-miR-6513-5p, hsa-miR-6514-3p, hsa-miR-6515-3p, hsa-miR-6515-5p, hsa-miR-6516-3p, hsa-miR-6516-5p, hsa-miR-653-3p,
hsa-miR-653-5p, hsa-miR-654-3p, hsa-miR-654-5p, hsa-miR-655-3p, hsa-miR-655-5p, hsa-miR-656-3p, hsa-miR-657, hsa-miR-659-3p, hsa-miR-659-5p, hsa-miR-660-3p, hsa-miR-660-5p, hsa-miR-663a, hsa-miR-663b, hsa-miR-664a-3p, hsa-miR-664b-3p, hsa-miR-664b-5p, hsa-miR-665, hsa-miR-668-3p, hsa-miR-670-3p, hsa-miR-670-5p, hsa-miR-671-5p, hsa-miR-6715a-3p, hsa-miR-6715b-3p, hsa-miR-6716-3p, hsa-miR-6716-5p,
hsa-miR-6719-3p, hsa-miR-6720-5p, hsa-miR-6721-5p, hsa-miR-6722-3p, hsa-miR-6726-5p, hsa-miR-6727-3p, hsa-miR-6728-5p, hsa-miR-6729-3p, hsa-miR-6730-3p, hsa-miR-6730-5p, hsa-miR-6731-5p, hsa-miR-6732-3p, hsa-miR-6732-5p, hsa-miR-6733-5p, hsa-miR-6734-3p, hsa-miR-6734-5p, hsa-miR-6735-3p, hsa-miR-6735-5p, hsa-miR-6736-3p, hsa-miR-6736-5p, hsa-miR-6737-5p, hsa-miR-6738-5p, hsa-miR-6739-5p, hsa-miR-6740-5p, hsa-miR-6741-3p,
hsa-miR-6741-5p, hsa-miR-6742-3p, hsa-miR-6742-5p, hsa-miR-6743-3p, hsa-miR-6743-5p, hsa-miR-6745, hsa-miR-6746-5p, hsa-miR-6747-3p, hsa-miR-6747-5p, hsa-miR-6748-3p, hsa-miR-6748-5p, hsa-miR-6749-3p, hsa-miR-6749-5p, hsa-miR-675-5p, hsa-miR-6750-5p, hsa-miR-6751-5p, hsa-miR-6752-3p, hsa-miR-6752-5p, hsa-miR-6753-3p, hsa-miR-6753-5p, hsa-miR-6754-3p, hsa-miR-6754-5p, hsa-miR-6755-5p, hsa-miR-6756-3p, hsa-miR-6756-5p,
hsa-miR-6757-3p, hsa-miR-6758-3p, hsa-miR-6758-5p, hsa-miR-6759-3p, hsa-miR-6759-5p, hsa-miR-676-5p, hsa-miR-6760-3p, hsa-miR-6760-5p, hsa-miR-6761-5p, hsa-miR-6763-5p, hsa-miR-6764-3p, hsa-miR-6764-5p, hsa-miR-6765-3p, hsa-miR-6765-5p, hsa-miR-6766-5p, hsa-miR-6768-3p, hsa-miR-6768-5p, hsa-miR-6769a-5p, hsa-miR-6769b-3p, hsa-miR-6769b-5p, hsa-miR-6770-5p, hsa-miR-6771-3p, hsa-miR-6771-5p, hsa-miR-6772-5p, hsa-miR-6773-3p,
hsa-miR-6776-5p, hsa-miR-6777-3p, hsa-miR-6777-5p, hsa-miR-6778-3p, hsa-miR-6778-5p, hsa-miR-6779-3p, hsa-miR-6779-5p, hsa-miR-6780a-5p, hsa-miR-6780b-3p, hsa-miR-6780b-5p, hsa-miR-6781-3p, hsa-miR-6782-3p, hsa-miR-6782-5p, hsa-miR-6783-3p, hsa-miR-6783-5p, hsa-miR-6784-3p, hsa-miR-6785-3p, hsa-miR-6785-5p, hsa-miR-6786-3p, hsa-miR-6787-3p, hsa-miR-6787-5p, hsa-miR-6788-5p, hsa-miR-6789-3p, hsa-miR-6790-3p, hsa-miR-6790-5p,
hsa-miR-6791-3p, hsa-miR-6791-5p, hsa-miR-6792-3p, hsa-miR-6793-3p, hsa-miR-6793-5p, hsa-miR-6794-5p, hsa-miR-6795-5p, hsa-miR-6796-3p, hsa-miR-6796-5p, hsa-miR-6797-5p, hsa-miR-6798-5p, hsa-miR-6799-5p, hsa-miR-6800-5p, hsa-miR-6801-5p, hsa-miR-6802-5p, hsa-miR-6803-3p, hsa-miR-6803-5p, hsa-miR-6804-3p, hsa-miR-6804-5p, hsa-miR-6805-3p, hsa-miR-6805-5p, hsa-miR-6806-5p, hsa-miR-6807-3p, hsa-miR-6807-5p, hsa-miR-6808-3p,
hsa-miR-6808-5p, hsa-miR-6809-3p, hsa-miR-6810-5p, hsa-miR-6811-3p, hsa-miR-6811-5p, hsa-miR-6812-5p, hsa-miR-6813-5p, hsa-miR-6814-3p, hsa-miR-6814-5p, hsa-miR-6815-3p, hsa-miR-6815-5p, hsa-miR-6816-5p, hsa-miR-6817-3p, hsa-miR-6818-3p, hsa-miR-6818-5p, hsa-miR-6819-3p, hsa-miR-6819-5p, hsa-miR-6821-3p, hsa-miR-6822-5p, hsa-miR-6824-3p, hsa-miR-6825-5p, hsa-miR-6826-5p, hsa-miR-6827-3p, hsa-miR-6827-5p, hsa-miR-6828-3p,
hsa-miR-6828-5p, hsa-miR-6829-3p, hsa-miR-6829-5p, hsa-miR-6830-5p, hsa-miR-6831-5p, hsa-miR-6832-3p, hsa-miR-6832-5p, hsa-miR-6833-3p, hsa-miR-6833-5p, hsa-miR-6834-5p, hsa-miR-6835-3p, hsa-miR-6836-3p, hsa-miR-6836-5p, hsa-miR-6837-3p, hsa-miR-6837-5p, hsa-miR-6838-3p, hsa-miR-6838-5p, hsa-miR-6840-3p, hsa-miR-6841-5p, hsa-miR-6842-5p, hsa-miR-6843-3p, hsa-miR-6845-3p, hsa-miR-6846-3p, hsa-miR-6846-5p, hsa-miR-6847-3p,
hsa-miR-6847-5p, hsa-miR-6848-3p, hsa-miR-6848-5p, hsa-miR-6849-3p, hsa-miR-6849-5p, hsa-miR-6850-3p, hsa-miR-6851-5p, hsa-miR-6852-3p, hsa-miR-6852-5p, hsa-miR-6853-5p, hsa-miR-6854-5p, hsa-miR-6855-3p, hsa-miR-6855-5p, hsa-miR-6856-3p, hsa-miR-6856-5p, hsa-miR-6857-3p, hsa-miR-6857-5p, hsa-miR-6858-3p, hsa-miR-6858-5p, hsa-miR-6859-3p, hsa-miR-6859-5p, hsa-miR-6860, hsa-miR-6862-3p, hsa-miR-6862-5p, hsa-miR-6864-3p,
hsa-miR-6865-3p, hsa-miR-6865-5p, hsa-miR-6866-3p, hsa-miR-6866-5p, hsa-miR-6867-3p, hsa-miR-6867-5p, hsa-miR-6868-3p, hsa-miR-6868-5p, hsa-miR-6869-5p, hsa-miR-6870-5p, hsa-miR-6871-3p, hsa-miR-6871-5p, hsa-miR-6872-3p, hsa-miR-6872-5p, hsa-miR-6873-3p, hsa-miR-6873-5p, hsa-miR-6874-3p, hsa-miR-6874-5p, hsa-miR-6875-3p, hsa-miR-6875-5p, hsa-miR-6877-3p, hsa-miR-6878-3p, hsa-miR-6878-5p, hsa-miR-6879-3p, hsa-miR-6879-5p,
hsa-miR-6880-5p, hsa-miR-6882-3p, hsa-miR-6882-5p, hsa-miR-6883-3p, hsa-miR-6883-5p, hsa-miR-6884-3p, hsa-miR-6884-5p, hsa-miR-6885-3p, hsa-miR-6885-5p, hsa-miR-6886-3p, hsa-miR-6886-5p, hsa-miR-6887-3p, hsa-miR-6887-5p, hsa-miR-6888-3p, hsa-miR-6888-5p, hsa-miR-6889-5p, hsa-miR-6890-3p, hsa-miR-6890-5p, hsa-miR-6892-3p, hsa-miR-6893-3p, hsa-miR-6893-5p, hsa-miR-6894-5p, hsa-miR-6895-3p, hsa-miR-6895-5p, hsa-miR-7-1-3p,
hsa-miR-7-2-3p, hsa-miR-7-5p, hsa-miR-708-5p, hsa-miR-7106-5p, hsa-miR-7107-3p, hsa-miR-7107-5p, hsa-miR-7108-5p, hsa-miR-7109-3p, hsa-miR-7109-5p, hsa-miR-711, hsa-miR-7110-3p, hsa-miR-7110-5p, hsa-miR-7111-3p, hsa-miR-7111-5p, hsa-miR-7112-3p, hsa-miR-7113-3p, hsa-miR-7113-5p, hsa-miR-7114-5p, hsa-miR-7150, hsa-miR-7151-3p, hsa-miR-7151-5p, hsa-miR-7152-5p, hsa-miR-7153-3p, hsa-miR-7154-3p, hsa-miR-7154-5p,
hsa-miR-7155-3p, hsa-miR-7155-5p, hsa-miR-7156-3p, hsa-miR-7157-5p, hsa-miR-7158-3p, hsa-miR-7159-5p, hsa-miR-7160-3p, hsa-miR-7160-5p, hsa-miR-7161-3p, hsa-miR-7161-5p, hsa-miR-7162-3p, hsa-miR-718, hsa-miR-744-3p, hsa-miR-744-5p, hsa-miR-7515, hsa-miR-758-5p, hsa-miR-759, hsa-miR-760, hsa-miR-761, hsa-miR-762, hsa-miR-764, hsa-miR-765, hsa-miR-766-3p, hsa-miR-766-5p, hsa-miR-767-3p,
hsa-miR-767-5p, hsa-miR-769-3p, hsa-miR-769-5p, hsa-miR-770-5p, hsa-miR-7704, hsa-miR-7705, hsa-miR-7706, hsa-miR-7843-5p, hsa-miR-7845-5p, hsa-miR-7847-3p, hsa-miR-7849-3p, hsa-miR-7850-5p, hsa-miR-7851-3p, hsa-miR-7852-3p, hsa-miR-7853-5p, hsa-miR-7854-3p, hsa-miR-7855-5p, hsa-miR-7856-5p, hsa-miR-7973, hsa-miR-7974, hsa-miR-7976, hsa-miR-7977, hsa-miR-802, hsa-miR-8052, hsa-miR-8053,
hsa-miR-8054, hsa-miR-8055, hsa-miR-8059, hsa-miR-8060, hsa-miR-8061, hsa-miR-8062, hsa-miR-8063, hsa-miR-8064, hsa-miR-8065, hsa-miR-8066, hsa-miR-8068, hsa-miR-8069, hsa-miR-8071, hsa-miR-8072, hsa-miR-8073, hsa-miR-8076, hsa-miR-8078, hsa-miR-8079, hsa-miR-8080, hsa-miR-8081, hsa-miR-8082, hsa-miR-8083, hsa-miR-8085, hsa-miR-8087, hsa-miR-8089,
hsa-miR-8485, hsa-miR-873-3p, hsa-miR-873-5p, hsa-miR-874-3p, hsa-miR-875-3p, hsa-miR-875-5p, hsa-miR-876-3p, hsa-miR-877-3p, hsa-miR-877-5p, hsa-miR-885-3p, hsa-miR-885-5p, hsa-miR-887-5p, hsa-miR-888-3p, hsa-miR-888-5p, hsa-miR-889-3p, hsa-miR-891a-3p, hsa-miR-891b, hsa-miR-892a, hsa-miR-892b, hsa-miR-892c-3p, hsa-miR-892c-5p, hsa-miR-9-3p, hsa-miR-9-5p, hsa-miR-920, hsa-miR-922,
hsa-miR-92a-1-5p, hsa-miR-92a-2-5p, hsa-miR-92a-3p, hsa-miR-92b-3p, hsa-miR-92b-5p, hsa-miR-93-3p, hsa-miR-93-5p, hsa-miR-933, hsa-miR-934, hsa-miR-935, hsa-miR-936, hsa-miR-938, hsa-miR-939-3p, hsa-miR-939-5p, hsa-miR-940, hsa-miR-942-5p, hsa-miR-944, hsa-miR-95-3p, hsa-miR-95-5p, hsa-miR-9500, hsa-miR-96-5p, hsa-miR-98-3p, hsa-miR-98-5p, hsa-miR-99a-5p, hsa-miR-99b-3p,
hsa-miR-99b-5p

microRNA set: Cushing syndrome
